Organism: Homo sapiens
Source: miEAA, miRTarBase mature

microRNAs (7):
hsa-miR-30c-5p, hsa-miR-3685, hsa-miR-7108-3p, hsa-miR-3162-3p, hsa-miR-3675-3p, hsa-miR-335-5p, hsa-miR-4684-5p

microRNA set: MARK4
